Gloydius ussuriensis: curated Gene Ontology annotations
Source: UniProt-GOA
Evidence codes: EXP inferred from experiment; IDA direct assay

modulation of process of another organism (biological process, GO:0035821)
- Q7SZE2 (Bradykinin-releasing enzyme KR-E-1): involved in, IDA PMID:3201479

plasma kallikrein-kinin cascade (biological process, GO:0002353)
- Q7SZE2: involved in, IDA PMID:3201479

serine-type peptidase activity (molecular function, GO:0008236)
- Q7SZE2: enables, IDA PMID:3201479

toxin activity (molecular function, GO:0090729)
- Q7SZE2: enables, IDA PMID:3201479

extracellular region (cellular component, GO:0005576)
- Q7LZT4 (Disintegrin ussuristatin-2): located in, EXP PMID:9880793
- Q7SZE2: located in, IDA PMID:3201479
- Q7LZI5 (Disintegrin ussuristatin-1): located in, EXP PMID:9880793
